Gene list: sensory neuropathy
Species: Homo sapiens
Database: Harmonizome dataset GWASdb SNP-Phenotype Associations
Description: A peripheral neuropathy that involves damage to nerves of the peripheral nervous system. (Human Disease Ontology, DOID_2491)
Link: http://jjwanglab.org/gwasdb/gwasdb2/gwasdb2/go_trait/HP:0000763
Set type: phenotype
Association: gene-phenotype associations by manual GWAS curation
Measurement: genetic association by data aggregation from genome-wide association and other genetic association studies

Genes (42):
- EPHA5 (EPH receptor A5)
- XKR4 (XK related 4)
- PITPNA (phosphatidylinositol transfer protein alpha)
- FGD4 (FYVE, RhoGEF and PH domain containing 4)
- LIMK2 (LIM domain kinase 2)
- TRIO (trio Rho guanine nucleotide exchange factor)
- CACNB2 (calcium voltage-gated channel auxiliary subunit beta 2)
- GLIS3 (GLIS family zinc finger 3)
- PALLD (palladin, cytoskeletal associated protein)
- PTPRT (protein tyrosine phosphatase receptor type T)
- SGCG (sarcoglycan gamma)
- SPIDR (scaffold protein involved in DNA repair)
- ERBB4 (erb-b2 receptor tyrosine kinase 4)
- SLCO1B1 (solute carrier organic anion transporter family member 1B1)
- MISP (mitotic spindle positioning)
- PRKN (parkin RBR E3 ubiquitin protein ligase)
- EPHA6 (EPH receptor A6)
- CLEC12B (C-type lectin domain family 12 member B)
- STAT6 (signal transducer and activator of transcription 6)
- STK32B (serine/threonine kinase 32B)
- PPP3CA (protein phosphatase 3 catalytic subunit alpha)
- SETBP1 (SET binding protein 1)
- METTL4 (methyltransferase 4, N6-adenosine)
- PARVG (parvin gamma)
- BSX (brain specific homeobox)
- ADISSP (adipose secreted signaling protein)
- SCNN1A (sodium channel epithelial 1 subunit alpha)
- LOC100505718
- ELP3 (elongator acetyltransferase complex subunit 3)
- WDR64 (WD repeat domain 64)
- CHURC1 (churchill domain containing 1)
- ABCC9 (ATP binding cassette subfamily C member 9)
- LRRC4C (leucine rich repeat containing 4C)
- TRIM58 (tripartite motif containing 58)
- GLIS1 (GLIS family zinc finger 1)
- HYDIN (HYDIN axonemal central pair apparatus protein)
- PCNT (pericentrin)
- RANBP9 (RAN binding protein 9)
- LRRTM1 (leucine rich repeat transmembrane neuronal 1)
- PDE1A (phosphodiesterase 1A)
- WDFY2 (WD repeat and FYVE domain containing 2)
- KDM4C (lysine demethylase 4C)
